Organism: Homo sapiens
Source: Harmonizome dataset GO Biological Process Annotations 2015
Set type: biological process

Genes (130):
- ADRA1B (adrenoceptor alpha 1B)
- AKT1 (AKT serine/threonine kinase 1)
- ANAPC1 (anaphase promoting complex subunit 1)
- ANAPC10 (anaphase promoting complex subunit 10)
- ANAPC11 (anaphase promoting complex subunit 11)
- ANAPC2 (anaphase promoting complex subunit 2)
- ANAPC4 (anaphase promoting complex subunit 4)
- ANAPC5 (anaphase promoting complex subunit 5)
- ANAPC7 (anaphase promoting complex subunit 7)
- ANXA2 (annexin A2)
- APC (APC regulator of Wnt signaling pathway)
- APOC1 (apolipoprotein C1)
- APOC3 (apolipoprotein C3)
- ATG7 (autophagy related 7)
- ATM (ATM serine/threonine kinase)
- ATP2B4 (ATPase plasma membrane Ca2+ transporting 4)
- ATRAID (all-trans retinoic acid induced differentiation factor)
- BAG5 (BAG cochaperone 5)
- BAG6 (BAG cochaperone 6)
- BCL2 (BCL2 apoptosis regulator)
- BUB1 (BUB1 mitotic checkpoint serine/threonine kinase)
- BUB1B (BUB1 mitotic checkpoint serine/threonine kinase B)
- BUB3 (BUB3 mitotic checkpoint protein)
- CCAR2 (cell cycle and apoptosis regulator 2)
- CDC16 (cell division cycle 16)
- CDC20 (cell division cycle 20)
- CDC23 (cell division cycle 23)
- CDC26 (cell division cycle 26)
- CDC27 (cell division cycle 27)
- CDK5RAP3 (CDK5 regulatory subunit associated protein 3)
- CENPF (centromere protein F)
- CHMP4A (charged multivesicular body protein 4A)
- CHMP4B (charged multivesicular body protein 4B)
- CLN3 (CLN3 lysosomal/endosomal transmembrane protein, battenin)
- CNR1 (cannabinoid receptor 1)
- CSNK2A1 (casein kinase 2 alpha 1)
- CSNK2A2 (casein kinase 2 alpha 2)
- CST3 (cystatin C)
- DAB2IP (DAB2 interacting protein)
- DAP (death associated protein)
- DFFA (DNA fragmentation factor subunit alpha)
- DHX34 (DExH-box helicase 34)
- EGLN1 (egl-9 family hypoxia inducible factor 1)
- FBXO5 (F-box protein 5)
- FHIT (fragile histidine triad diadenosine triphosphatase)
- FURIN (furin, paired basic amino acid cleaving enzyme)
- GABARAPL2 (GABA type A receptor associated protein like 2)
- GATA4 (GATA binding protein 4)
- GIPC1 (GIPC PDZ domain containing family member 1)
- GPLD1 (glycosylphosphatidylinositol specific phospholipase D1)
- GSK3A (glycogen synthase kinase 3 alpha)
- GZMA (granzyme A)
- HERC1 (HECT and RLD domain containing E3 ubiquitin protein ligase family member 1)
- HFE (homeostatic iron regulator)
- HP (haptoglobin)
- HSP90AB1 (heat shock protein 90 alpha family class B member 1)
- HTR2B (5-hydroxytryptamine receptor 2B)
- IL10 (interleukin 10)
- INS (insulin)
- KIF25 (kinesin family member 25)
- KLHL22 (kelch like family member 22)
- LRPPRC (leucine rich pentatricopeptide repeat containing)
- LZTS1 (leucine zipper tumor suppressor 1)
- MAD1L1 (mitotic arrest deficient 1 like 1)
- MAD2L1 (mitotic arrest deficient 2 like 1)
- MAD2L2 (mitotic arrest deficient 2 like 2)
- MAPK7 (mitogen-activated protein kinase 7)
- MT3 (metallothionein 3)
- MTMR2 (myotubularin related protein 2)
- MTOR (mechanistic target of rapamycin kinase)
- N4BP1 (NEDD4 binding protein 1)
- NBAS (NBAS subunit of NRZ tethering complex)
- NELL1 (neural EGFL like 1)
- NPC1 (NPC intracellular cholesterol transporter 1)
- NRBP2 (nuclear receptor binding protein 2)
- OPHN1 (oligophrenin 1)
- PABPC1 (poly(A) binding protein cytoplasmic 1)
- PARK7 (Parkinsonism associated deglycase)
- PBK (PDZ binding kinase)
- PDCL3 (phosducin like 3)
- PIK3CG (phosphatidylinositol-4,5-bisphosphate 3-kinase catalytic subunit gamma)
- PINK1 (PTEN induced kinase 1)
- PLIN5 (perilipin 5)
- PLK1 (polo like kinase 1)
- PML (PML nuclear body scaffold)
- PRKCG (protein kinase C gamma)
- PSEN1 (presenilin 1)
- PSMF1 (proteasome inhibitor subunit 1)
- PSMG2 (proteasome assembly chaperone 2)
- PTPN3 (protein tyrosine phosphatase non-receptor type 3)
- QSOX1 (quiescin sulfhydryl oxidase 1)
- RASIP1 (Ras interacting protein 1)
- RGP1 (RGP1 partner of RAB6A GEF complex)
- RIC1 (RIC1 partner of RAB6A GEF complex)
- RNF5 (ring finger protein 5)
- RUBCN (rubicon autophagy regulator)
- SCFD1 (sec1 family domain containing 1)
- SECISBP2 (SECIS binding protein 2)
- SENP1 (SUMO specific peptidase 1)
- SHH (sonic hedgehog signaling molecule)
- SIRT2 (sirtuin 2)
- SLIRP (SRA stem-loop interacting RNA binding protein)
- STIL (STIL centriolar assembly protein)
- SUFU (SUFU negative regulator of hedgehog signaling)
- SVIP (small VCP interacting protein)
- TAF9 (TATA-box binding protein associated factor 9)
- TBC1D14 (TBC1 domain family member 14)
- TEX14 (testis expressed 14, intercellular bridge forming factor)
- TIGAR (TP53 induced glycolysis regulatory phosphatase)
- TIMP1 (TIMP metallopeptidase inhibitor 1)
- TIMP2 (TIMP metallopeptidase inhibitor 2)
- TIMP3 (TIMP metallopeptidase inhibitor 3)
- TIMP4 (TIMP metallopeptidase inhibitor 4)
- TLK2 (tousled like kinase 2)
- TOB1 (transducer of ERBB2, 1)
- TP53 (tumor protein p53)
- TPR (translocated promoter region, nuclear basket protein)
- TRIM39 (tripartite motif containing 39)
- TTK (TTK protein kinase)
- UBE2C (ubiquitin conjugating enzyme E2 C)
- UBE2D1 (ubiquitin conjugating enzyme E2 D1)
- UBE2E1 (ubiquitin conjugating enzyme E2 E1)
- UBXN1 (UBX domain protein 1)
- USP14 (ubiquitin specific peptidase 14)
- USP44 (ubiquitin specific peptidase 44)
- WAC (WW domain containing adaptor with coiled-coil)
- WDR6 (WD repeat domain 6)
- WNT1 (Wnt family member 1)
- ZKSCAN3 (zinc finger with KRAB and SCAN domains 3)
- ZNF207 (zinc finger protein 207)

Gene list: negative regulation of cellular catabolic process
Any process that stops, prevents, or reduces the frequency, rate or extent of the chemical reactions and pathways resulting in the breakdown of substances, carried out by individual cells. (Gene Ontology, GO_0031330)
Link: http://amigo.geneontology.org/amigo/term/GO:0031330
